Organism: Danio rerio
Source: Gene Ontology annotations
Aspect: biological process
Evidence codes: IMP mutant phenotype

Genes annotated directly (1):
- slc7a6os (solute carrier family 7 member 6 opposite strand): acts upstream of or within, IMP PMID:25803583

GO term: midbrain-hindbrain boundary structural organization
The process that contributes to the act of creating the structural organization of the midbrain-hindbrain boundary structure. The midbrain-hindbrain domain of the embryonic brain is comprised of the mesencephalic vesicle and the first rhombencephalic vesicle at early somitogenesis stages. An organizing center at the boundary patterns the midbrain and hindbrain primordia of the neural plate.
Identifier: GO:0021552
Synonyms: MHB structural organization; midbrain-hindbrain boundary structural organisation
Parent terms: is a anatomical structure arrangement; part of midbrain-hindbrain boundary morphogenesis
